GO term: G protein-coupled estrogen receptor activity
Species: Mus musculus
Database: Gene Ontology annotations
Description: Combining with estrogen and transmitting the signal across the membrane by activating an associated G-protein; promotes the exchange of GDP for GTP on the alpha subunit of a heterotrimeric G-protein complex.
Identifier: GO:0038054
Synonyms: G-protein coupled estrogen receptor activity
Parent terms: is a G protein-coupled receptor activity
Aspect: molecular function
Evidence codes: ISO sequence orthology; ISS sequence or structural similarity

Genes annotated directly (1):
- Gper1 (G protein-coupled estrogen receptor 1): enables, ISS; ISO
